# 7-Acetoxy-4-methylcoumarin

Organism: Homo sapiens
Source: DSigDB
Evidence: PubChem bioassay activity

Targets (2):
- GAA (alpha glucosidase): Potency 35.4813 uM
- KLK7 (kallikrein related peptidase 7)
